Human papillomavirus 100 E2 protein (gene: E2)
Homo sapiens, Enrichr library Virus-Host PPI P-HIPSTer 2020

Set type: human proteins that interact, or are predicted to interact, with a virus or viral protein
Resource: http://phipster.org/

Genes (65):
NPM1 RBM44 CD8A BRCA1 YWHAZ STAT1 TRIB3 PDE4D APP ENAH HNRNPR FMNL1 MATR3 SFN EVL BRD4 YWHAH ARHGEF4 ITGA4 GSK3B EZR DAAM1 UBD FN1 SYVN1
SUMO2 STAT3 SRSF3 TTN NUCLEOLIN ATM CDK2 GABARAP ARHGEF5 B2M EEF1G SRC FASLG BAG3 YWHAE RPS20 VARS1 GRB2 YWHAB ARHGEF11 HNRNPA3 U2AF2 VCAM1 DIAPH1 CSNK2A1
YWHAQ RBM5 HNRNPA2B1 PFAS YWHAG RPL23 SRPK2 HNRNPM HNRNPA0 WASF1 HSP90AA1 LRRK2 TRIM28 CTNNB1 ELAVL1
